Disease: polycystic kidney disease 8
Species: Homo sapiens
Database: Rat Genome Database disease ontology annotations
Description: An autosomal dominant polycystic kidney disease that is characterized by enlarged kidneys, arterial hypertension, and kidney failure and that has material basis in heterozygous mutation in the NEK8 gene on chromosome 17q11.
Identifier: DOID:0051081
Synonyms: PKD8
Parent terms: is a autosomal dominant polycystic kidney disease
Evidence codes: IAGP association of genotype and phenotype

Genes annotated directly (1):
- NEK8 (NIMA related kinase 8): IAGP from ClinVar; IAGP from OMIM; IAGP from ClinVar PMID:25741868
